Organism: Xenopus laevis
Source: Gene Ontology annotations
Aspect: cellular component
Evidence codes: IEA electronic annotation

Genes annotated directly (2):
- dbt.L (dihydrolipoamide branched chain transacylase E2 L homeolog): part of, IEA
- dbt.S (dihydrolipoamide branched chain transacylase E2 S homeolog): part of, IEA

GO term: branched-chain alpha-ketoacid dehydrogenase complex
A multi-enzyme complex that catalyzes the oxidative decarboxylation of branched-chain alpha-ketoacids derived from L-leucine, L-isoleucine, and L-valine to branched-chain acyl-CoAs. The complex comprises multiple copies of three enzymes referred to as E1, E2 and E3: branched-chain alpha-ketoacid dehydrogenase (E1, a heterotetramer of two alpha and two beta subunits), dihydrolipoyl transacylase (E2), and dihydrolipoamide dehydrogenase (E3). Additional proteins may also be present.
Identifier: GO:0160157
Synonyms: BCKD complex; BKDH complex
Parent terms: is a alpha-ketoacid dehydrogenase complex; is a transferase complex
